Organism: Mus musculus
Source: Gene Ontology annotations
Aspect: biological process
Evidence codes: IEA electronic annotation; ISO sequence orthology; ISS sequence or structural similarity

Genes annotated directly (2):
- Rhoa (ras homolog family member A): involved in, ISS; IEA; ISO
- Plk1 (polo like kinase 1): involved in, ISS; IEA; ISO

GO term: mitotic cleavage furrow formation
Any cleavage furrow formation that is involved in mitotic cell cycle.
Identifier: GO:1903673
Parent terms: is a cleavage furrow formation; is a mitotic cytokinetic process
